# Precursor cell lymphoblastic lymphoma

Organism: Homo sapiens
Source: Enrichr library DisGeNET
Set type: genes associated with a disease
Resource: https://www.disgenet.org

Genes (61):
AGFG1, APELA, BCL2, BCL6, BCR, CCND1, CD38, CD47, CD79A, CD99, CDK2, CDKN2A, CDKN2B, CDT1, FAS, FBXW7, FGFR1, FIP1L1, GADD45A, GMPS, IDUA, IL2, IL4, JAK2, KMT2A,
KRT7, LEF1, LMO1, LMO2, MCM2, MIR17, MIR374B, MPEG1, MSH2, MTHFR, MYC, NFE2L3, NOTCH1, PDGFRA, PMEL, PTEN, RAG1, RPS27, RTEL1, SCLY, SLC3A2, SLC5A6, SLC7A5, STIL, TAL1,
TCF7, TCL1A, TCL1B, TLX1, TNF, TNFRSF8, TP53, TRBV20OR9-2, TTK, VAV1, VIP
